Module: M13.5 Cell death
Species: Homo sapiens
Database: BloodGen3 blood transcription modules
Module aggregate: A32
Method: co-expression across 16 blood transcriptome conditions

Genes (134):
- CMTM3 (CKLF like MARVEL transmembrane domain containing 3)
- RBM25 (RNA binding motif protein 25)
- ADPGK (ADP dependent glucokinase)
- SF3B1 (splicing factor 3b subunit 1)
- DOCK2 (dedicator of cytokinesis 2)
- YWHAZ (tyrosine 3-monooxygenase/tryptophan 5-monooxygenase activation protein zeta)
- CDK19 (cyclin dependent kinase 19)
- TBC1D20 (TBC1 domain family member 20)
- CERS2 (ceramide synthase 2)
- FAM120B (family with sequence similarity 120 member B)
- AP1G1 (adaptor related protein complex 1 subunit gamma 1)
- CCDC174 (coiled-coil domain containing 174)
- ZFAND5 (zinc finger AN1-type containing 5)
- FAR1 (fatty acyl-CoA reductase 1)
- UPF2 (UPF2 regulator of nonsense mediated mRNA decay)
- SCAP (SREBF chaperone)
- RNF19A (ring finger protein 19A, RBR E3 ubiquitin protein ligase)
- FAM120A (family with sequence similarity 120 member A)
- TRIM39 (tripartite motif containing 39)
- ZDHHC7 (zDHHC palmitoyltransferase 7)
- DUSP22 (dual specificity phosphatase 22)
- USP9X (ubiquitin specific peptidase 9 X-linked)
- MAU2 (MAU2 sister chromatid cohesion factor)
- ZNF586 (zinc finger protein 586)
- PCF11 (PCF11 cleavage and polyadenylation factor subunit)
- NECAP1 (NECAP endocytosis associated 1)
- LOC650152
- RAE1 (ribonucleic acid export 1)
- STK38 (serine/threonine kinase 38)
- FBXO38 (F-box protein 38)
- LOC387820
- BANP (BTG3 associated nuclear protein)
- ARFGEF1 (ARF guanine nucleotide exchange factor 1)
- GPBP1L1 (GC-rich promoter binding protein 1 like 1)
- DPF2 (double PHD fingers 2)
- MTMR14 (myotubularin related protein 14)
- COQ10B (coenzyme Q10B)
- NUFIP2 (nuclear FMR1 interacting protein 2)
- MARK3 (microtubule affinity regulating kinase 3)
- SMG1 (SMG1 nonsense mediated mRNA decay associated PI3K related kinase)
- HSBP1 (heat shock factor binding protein 1)
- PARP4 (poly(ADP-ribose) polymerase family member 4)
- PPP1R21 (protein phosphatase 1 regulatory subunit 21)
- LOC728556
- GATAD2A (GATA zinc finger domain containing 2A)
- MTRF1L (mitochondrial translation release factor 1 like)
- GALC (galactosylceramidase)
- PHKB (phosphorylase kinase regulatory subunit beta)
- AKAP17A (A-kinase anchoring protein 17A)
- GAPVD1 (GTPase activating protein and VPS9 domains 1)
- MKLN1 (muskelin 1)
- PLCG2 (phospholipase C gamma 2)
- SEMA4D (semaphorin 4D)
- GLB1 (galactosidase beta 1)
- RIPK1 (receptor interacting serine/threonine kinase 1)
- GNB1 (G protein subunit beta 1)
- VPS4B (vacuolar protein sorting 4 homolog B)
- RCSD1 (RCSD domain containing 1)
- PHF3 (PHD finger protein 3)
- HS.5724
- NCOA6 (nuclear receptor coactivator 6)
- ZC3H7A (zinc finger CCCH-type containing 7A)
- TMEM50A (transmembrane protein 50A)
- SMAD4 (SMAD family member 4)
- CRKL (CRK like proto-oncogene, adaptor protein)
- CUL4B (cullin 4B)
- SEPTIN2
- SENP2 (SUMO specific peptidase 2)
- CTDSP2 (CTD small phosphatase 2)
- TLK2 (tousled like kinase 2)
- ARID1A (AT-rich interaction domain 1A)
- ARPC1A (actin related protein 2/3 complex subunit 1A)
- ANAPC13 (anaphase promoting complex subunit 13)
- AMD1 (adenosylmethionine decarboxylase 1)
- FAM131A (family with sequence similarity 131 member A)
- EIF4G2 (eukaryotic translation initiation factor 4 gamma 2)
- LARP4B (La ribonucleoprotein 4B)
- WDR1 (WD repeat domain 1)
- SRSF4 (serine and arginine rich splicing factor 4)
- USP4 (ubiquitin specific peptidase 4)
- LOC400890
- KCTD5 (potassium channel tetramerization domain containing 5)
- DYNC1LI2 (dynein cytoplasmic 1 light intermediate chain 2)
- SETD2 (SET domain containing 2, histone lysine methyltransferase)
- CEMIP2 (cell migration inducing hyaluronidase 2)
- SH3KBP1 (SH3 domain containing kinase binding protein 1)
- UBASH3B (ubiquitin associated and SH3 domain containing B)
- AKAP13 (A-kinase anchoring protein 13)
- STAMBP (STAM binding protein)
- ANKRD11 (ankyrin repeat domain 11)
- SCLT1 (sodium channel and clathrin linker 1)
- TGOLN2 (trans-golgi network protein 2)
- RAB11A (RAB11A, member RAS oncogene family)
- ASH2L (ASH2 like, histone lysine methyltransferase complex subunit)
- PLEKHA2 (pleckstrin homology domain containing A2)
- VEZF1 (vascular endothelial zinc finger 1)
- AP3B1 (adaptor related protein complex 3 subunit beta 1)
- VPS26C (VPS26 endosomal protein sorting factor C)
- KDM5A (lysine demethylase 5A)
- OXSR1 (oxidative stress responsive kinase 1)
- PAFAH1B1 (platelet activating factor acetylhydrolase 1b regulatory subunit 1)
- PPP2R2A (protein phosphatase 2 regulatory subunit Balpha)
- LAMP1 (lysosome associated membrane protein 1)
- FBXO11 (F-box protein 11)
- RNF103 (ring finger protein 103)
- SPEN (spen family transcriptional repressor)
- RALGAPB (Ral GTPase activating protein non-catalytic subunit beta)
- PRRC2C (proline rich coiled-coil 2C)
- COPS7A (COP9 signalosome subunit 7A)
- SLMAP (sarcolemma associated protein)
- LOC644033
- NBPF11 (NBPF member 11)
- NXF1 (nuclear RNA export factor 1)
- MEMO1 (mediator of cell motility 1)
- IST1 (IST1 factor associated with ESCRT-III)
- ERICH1 (glutamate rich 1)
- PRKAA1 (protein kinase AMP-activated catalytic subunit alpha 1)
- SAP130 (Sin3A associated protein 130)
- TACC1 (transforming acidic coiled-coil containing protein 1)
- KLHL12 (kelch like family member 12)
- KBTBD2 (kelch repeat and BTB domain containing 2)
- MOB4 (MOB family member 4, phocein)
- TAX1BP1 (Tax1 binding protein 1)
- CHFR (checkpoint with forkhead and ring finger domains)
- CASP9 (caspase 9)
- MKKS (MKKS centrosomal shuttling protein)
- GOLGA5 (golgin A5)
- MTM1 (myotubularin 1)
- CLP1 (cleavage factor polyribonucleotide kinase subunit 1)
- PHF2 (PHD finger protein 2)
- STX6 (syntaxin 6)
- ASB8 (ankyrin repeat and SOCS box containing 8)
- RNF38 (ring finger protein 38)
- TUG1 (taurine up-regulated 1)
